dCTP deaminase activity
Homo sapiens, Gene Ontology annotations

Catalysis of the reaction: dCTP + H2O + H+ = dUTP + NH4+.

Identifier: GO:0008829
Parent terms: is a hydrolase activity, acting on carbon-nitrogen (but not peptide) bonds, in cyclic amidines; is a deaminase activity
Aspect: molecular function
Evidence codes: IDA direct assay; IEA electronic annotation; TAS traceable author statement

Genes annotated directly (2):
- APOBEC3G (apolipoprotein B mRNA editing enzyme catalytic subunit 3G): enables, TAS
- CDADC1 (cytidine and dCMP deaminase domain containing 1): enables, IDA PMID:40324085; IDA PMID:40504152; IEA
